Gene list: Doxazosin
Species: Homo sapiens
Database: Harmonizome dataset CTD Gene-Chemical Interactions
Description: A member of the class of quinazolines that is quinazoline substituted by an amino group at position 4, methoxy groups at positions 6 and 7 and a piperazin-1-yl group at position 2 which in turn is substituted by a 2,3-dihydro-1,4-benzodioxin-2-ylcarbonyl group at position 4. An antihypertensive agent, it is used in the treatment of high blood pressure. (Chemical Entities of Biological Interest Ontology, CHEBI_4708)
Link: http://ctdbase.org/detail.go?type=chem&acc=D017292
Set type: chemical
Association: gene-chemical associations by manual literature curation
Measurement: association by literature curation

Genes (28):
SERPINB5, ADRB2, VEGFA, ADRA1B, ADRA2A, NFKBIA, AKT1, EPHA2, ABCB1, RB1, REN, ADRB1, MAPK3, CASP3, MAPK1, PTK2, SLC22A2, PTPN11, CRP, KLF10, SMAD4, DDIT3, MSTN, BAX, NPPB,
ADRA1D, ADRA1A, CCNA2
